# regulation of prostaglandin secretion (GO:0032306)

Organism: Rattus norvegicus
Source: miEAA, GO Annotations indirect mature

microRNAs (5):
- rno-miR-181a-5p
- rno-miR-30a-5p
- rno-miR-30b-5p
- rno-miR-30c-5p
- rno-miR-34a-5p
